# negative regulation of viral transcription

Organism: Canis lupus familiaris
Source: Gene Ontology annotations
Aspect: biological process
Evidence codes: IEA electronic annotation

Any process that stops, prevents, or reduces the frequency, rate or extent of viral transcription.

Genes annotated directly (3):
- UBP1 (upstream binding protein 1): involved in, IEA
- TRIM27 (tripartite motif containing 27): involved in, IEA
- ZFP36 (ZFP36 ring finger protein): involved in, IEA

Identifier: GO:0032897
Synonyms: down regulation of viral transcription; down-regulation of viral transcription; downregulation of viral transcription
Parent terms: is a regulation of viral transcription; is a negative regulation of viral process
Regulates: negatively regulates viral transcription
